Structure: RIGL
Species: Caenorhabditis elegans
Database: WormBase anatomy annotations
Description: Ring interneuron
Identifier: WBbt:0003932
Parent terms: is a retrovesicular ganglion neuron; is a RIG

Genes expressed here (38):
- acc-2 (Acetylcholine-gated chloride channel subunit acc-2): WBPaper00049020; WBPaper00060815 | enriched, WBPaper00065841
- acr-2 (Acetylcholine receptor subunit beta-type acr-2): WBPaper00060815 | enriched, WBPaper00065841
- acr-5 (Acetylcholine receptor subunit alpha-type acr-5): WBPaper00060815
- C15C8.4 (Alpha-2-macroglobulin RAP C-terminal domain-containing protein): WBPaper00060815 | uncertain, WBPaper00044287
- ceh-16 (Homeobox protein engrailed-like ceh-16): WBPaper00060123 | enriched, WBPaper00065841
- che-7 (Innexin): WBPaper00034741
- ckr-1 (G-protein coupled receptors family 1 profile domain-containing protein): WBPaper00062141
- eat-4 (Major facilitator superfamily (MFS) profile domain-containing protein;putative vesicular glutamate transporter eat-4): WBPaper00044482; WBPaper00060815 | enriched, WBPaper00065841
- efn-2 (Ephrin RBD domain-containing protein): WBPaper00044067
- egl-3 (Neuroendocrine convertase 2): WBPaper00004977 | enriched, WBPaper00065841
- egl-43 (Zinc finger protein egl-43): WBPaper00003422
- flp-1 (SQPNFLRF-amide): WBPaper00024197
- flp-18 (SVPGVLRF-amide 3): WBPaper00006174; WBPaper00024197; WBPaper00060815; 1 more | enriched, WBPaper00065841
- glr-1 (Glutamate receptor 1): WBPaper00002309; WBPaper00060815 | enriched, WBPaper00065841
- glr-2 (Glutamate receptor 2): WBPaper00004567; WBPaper00024385; WBPaper00060815 | enriched, WBPaper00065841
- ilys-4 (lysozyme): uncertain, WBPaper00049981
- lim-6 (LIM/homeobox protein lim-6): WBPaper00003509; WBPaper00060123 | enriched, WBPaper00065841
- lin-12 (lin-12/Notch intracellular domain): WBPaper00026650
- lin-41 (Protein lin-41): WBPaper00061922
- mbr-1 (Mblk-1-related factor 1): uncertain, WBPaper00026753
- nhr-83 (pseudo): WBPaper00003754
- npr-1 (Neuropeptide receptor npr-1): WBPaper00005512; WBPaper00033058; WBPaper00050713 | enriched, WBPaper00065841
- ocr-2 (Ion transport domain-containing protein): WBPaper00060815
- odr-2 (Homolog of Odr-2 (Two);Protein quiver;Protein sleepless): WBPaper00004498 | enriched, WBPaper00065841
- oig-1 (Immunoglobulin domain-containing protein oig-1): WBPaper00060815 | enriched, WBPaper00065841
- osm-9 (Ion transport domain-containing protein): WBPaper00060815
- pag-3 (Zinc finger protein GFI1 homolog pag-3): WBPaper00005229
- plr-1 (putative E3 ubiquitin-protein ligase plr-1): uncertain, WBPaper00044679
- rab-6.1 (Ras-related protein rab-6.1): WBPaper00049258
- sra-11 (Serpentine receptor class alpha-11): WBPaper00024232
- sre-4 (Serpentine Receptor, class E (Epsilon)): WBPaper00053510 | enriched, WBPaper00065841
- syg-1 (Ig-like domain-containing protein;Synaptogenesis protein syg-1): WBPaper00033047
- tba-9 (Tubulin alpha chain): WBPaper00036195
- top-1 (DNA topoisomerase 1): WBPaper00040927
- twk-3 (Potassium channel domain-containing protein): WBPaper00004644
- unc-62 (Homeobox protein unc-62): WBPaper00060123 | enriched, WBPaper00065841
- wrk-1 (Ig-like domain-containing protein): WBPaper00033047
- zag-1 (Zinc finger E-box-binding homeobox protein zag-1): WBPaper00055360; WBPaper00060123

Genes expressed here: WBPaper00060123 (16):
- ceh-100 (Homeobox domain-containing protein)
- ceh-20 (Homeobox protein ceh-20)
- ceh-21 (Homeobox protein ceh-21)
- ceh-30 (Homeobox protein ceh-30)
- ceh-38 (Homeobox protein ceh-38;One cut domain family member)
- ceh-39 (Homeobox protein ceh-39)
- ceh-41 (Homeobox domain-containing protein)
- ceh-44 (Homeobox protein cut-like ceh-44)
- ceh-48 (One cut domain family member)
- ceh-58 (Homeobox domain-containing protein)
- ceh-74 (Homeobox domain-containing protein)
- ceh-82 (Homeobox domain-containing protein)
- ceh-88 (Homeobox domain-containing protein)
- ceh-89 (Homeodomain-only protein)
- nsy-7 (Transcription factor nsy-7)
- zfh-2 (Zinc Finger and Homeobox;Zinc finger homeobox protein 4;Zinc finger protein)

Genes expressed here: enriched, WBPaper00065841 (186):
glb-33, H04M03.12, C54D10.5, kvs-1, srd-51, ZC487.1, npr-42, fbxa-24, sto-5, zig-8, C16D9.9, Y34B4A.4, npa-1, npr-32, sdpn-1, nlp-41, klp-4, ser-2, nlp-55, C50H11.13, kin-26, fmi-1, exc-5, nlp-50, F46A8.9,
K03A1.4, nlp-53, exp-2, gcy-5, C04E12.4, F42C5.4, egl-13, EGAP4.1, F41E7.6, nssp-33, B0207.10, atic-1, twk-40, clc-3, Y62H9A.13, srt-53, vab-8, ace-2, nlp-21, ceh-62, glb-27, K07D4.4, cal-4, qui-1, npr-27,
lgc-10, B0563.6, dop-2, ncs-6, gtr-1, nlp-11, ilcr-1, ist-1, flp-16, ptrg-1, col-99, R05G6.10, unc-129, Y45G5AM.6, bug-1, F38B6.6, F35H12.6, nssp-58, ZC581.9, glct-6, ins-25, tyra-2, C09E7.10, inx-1, F18A11.5,
B0207.2, T25B6.4, F09B9.5, sre-14, F20A1.2, mod-1, R07A4.2, acr-12, pmr-1, snt-2, B0198.3, gst-15, dmsr-5, hot-3, nssp-87, npr-15, ZK1073.2, sphr-1, amt-3, lgc-53, lgc-55, glb-10, clh-2, sprr-1, F53A2.1,
npr-14, nssp-23, C54G7.1, avr-14, C05D12.2, nssp-79, prhg-1, T26H10.4, R08D7.7, unc-77, nssp-50, unc-58, sem-4, Y105C5B.3, F31B12.3, let-653, F25F8.1, C39D10.11, nssp-64, mkk-4, nlp-8, K02E10.7, C05C12.6, mec-5, npr-21,
idpp-8, dmsr-8, lgc-30, C04A2.15, Y52B11A.4, R13H7.2, sgn-1, F46A8.1, F48C5.2, F46A8.11, ctbp-1, H03G16.6, abts-3, T19C3.3, anp-1, C23G10.5, AH9.4, F59A7.14, C17B7.2, T06F4.1, ift-81, pde-1, txt-14, nep-26, F46A8.13,
zip-5, acr-17, K06H7.1, K03H6.5, F59B8.1, daf-38, Y77E11A.16, frpr-18, tkr-1, npr-43, stg-2, ckr-2, egl-36, hpo-30, F40A3.6, C18H2.4, scd-1, nssp-78, Y95B8A.4, Y48C3A.5, lgc-49, flp-24, C04C3.6, zmp-5, nlp-15,
M03F8.6, glc-2, dop-5, Y105C5A.1271, dmsr-1, dmsr-3, srv-24, hlh-10, npr-12, F58H1.7, F59F5.5
